# N-linked glycan biosynthetic pathway

Organism: Rattus norvegicus
Source: Rat Genome Database Pathway Ontology annotations
Evidence codes: IEA electronic annotation

Those metabolic reactions involved in the synthesis of N-linked glycans. A 14 residue sugar is first built on a dolichol carrier and then attached to the amide group of an asparagine of a nascent polypeptide chain. The asparagine is in a specific amino acid sequence. Subsequent processing involves removal as well as addition of various sugars and produces a wide range of N-glycan structures.

Genes annotated directly: IEA from KEGG (48):
Fut8, Alg3, Man2a2, St6gal2, B4galt3, Man1c1, Dolpp1, Mgat4b, Alg11, Dpm3, Rpn1, Stt3b, St6gal1, Alg14, Mgat4c, Alg8, Mgat3, Mgat1, Dpm2, Alg5, Alg1, Man1a1, Alg6, Mgat5b, B4galt2,
Mgat5, Ddost, Rpn2, Alg12, Alg9, Rft1, Stt3a, Man2a1, B4galt1, Dad1, Alg13, Mgat4d, Alg2, Alg10, Mgat4a, Mgat2, Tusc3, Dolk, Ganab, Man1b1, Dpm1, Dpagt1, Man1a2

Identifier: PW:0000192
Parent terms: is a glycan metabolic pathway
